Myosin (MYO)
Therapeutic Target Database, successful target



Drugs by highest clinical status
Approved: Mavacamten (inhibitor)
Phase 2: MYK-491
